Gene list: Nucleoplasm part
Species: Homo sapiens
Database: Enrichr library Jensen COMPARTMENTS
Set type: proteins located in a subcellular compartment
Resource: http://compartments.jensenlab.org/

Genes (699):
ABITRAM, ACIN1, ACTB, ACTL6A, AEBP2, AFF1, AFF2, AFF4, AGGF1, AIRE, AKAP17A, AKAP8L, ALKBH5, ALYREF, ANGEL2, ANKRD2, ANKS1B, APBB1, APEX1, ARIH1, ARL6IP4, ASH2L, ATOH8, ATPAF2, ATR,
ATRX, ATXN2L, ATXN7, ATXN7L3, BACC1, BAHCC1, BAHD1, BASP1, BAZ2A, BCLAF1, BLM, BMAL1, BRD1, BRD8, BRMS1, BRMS1L, BRPF1, BRPF3, CASC3, CBLL1, CBX4, CBX5, CBY1, CCNC, CCNH,
CCNL1, CCNL2, CCNT1, CCNT2, CDC45, CDC5L, CDC73, CDK12, CDK13, CDK2, CDK7, CDK8, CDK9, CENPS, CHD3, CHD4, CHD5, CHD8, CHEK2, CHFR, CHTOP, CIART, CIITA, CIRSR, CLK2,
CLK3, CLP1, COIL, COP1, CPSF1, CPSF2, CPSF3, CPSF4, CPSF4L, CPSF6, CPSF7, CRCP, CREB3, CREBBP, CREBRF, CRNKL1, CSNK1A1, CSNK2A1, CSTF2, CSTF2T, CTDP1, CTR9, CWC22, CXXC1, DAPK3,
DAXX, DDX1, DDX20, DDX39B, DDX3X, DDX42, DDX46, DGKQ, DKC1, DMAP1, DNTTIP1, DPY30, DR1, DUSP11, DYDC1, DYDC2, DYRK1A, E2F6, EAF1, EAF2, EED, EFTUD2, EIF3E, EIF4A3, EIF4ENIF1,
ELF4, ELL, ELL2, ELL3, ELOA, ELOA2, ELOA3BP, ELOA3DP, ELOA3P, ELOB, ELOC, ELOF1, ELP1, ELP2, ELP3, ELP4, ENY2, EP300, EP400, EPAS1, EPC1, EPC2, ERCC1, ERCC2, ERCC3,
ERCC4, ERCC6, ETV3, EZH1, EZH2, FAAP100, FAAP20, FAAP24, FAM76B, FANCA, FANCB, FANCC, FANCE, FANCF, FANCG, FANCL, FANCM, FBL, FIP1L1, FMR1, FRG1, FTO, FYTTD1, GAR1, GATAD2A,
GATAD2B, GEMIN2, GEMIN4, GEMIN5, GEMIN6, GEMIN7, GEMIN8, GFI1, GINS1, GINS2, GINS4, GLI2, GLI3, GLIS2, GPATCH2, GTF2A1, GTF2A1L, GTF2A2, GTF2B, GTF2E1, GTF2E2, GTF2F1, GTF2F2, GTF2H1, GTF2H2,
GTF2H3, GTF2H4, GTF2H5, HCFC1, HDAC1, HDAC10, HDAC11, HDAC2, HDAC3, HDAC4, HDAC5, HDAC6, HDAC7, HDAC8, HDAC9, HIF1A, HIF3A, HINFP, HINT1, HIPK1, HIPK2, HIPK3, HIRA, HNRNPM, HR,
HSF1, HSPB7, ICE1, ICE2, IFI16, IKBKE, ING2, ING3, ING4, ING5, INO80C, INTS1, INTS10, INTS11, INTS12, INTS2, INTS3, INTS4, INTS5, INTS6, INTS7, INTS8, INTS9, ISG20, JADE1,
JADE2, JADE3, JARID2, KANSL1, KANSL1L, KANSL2, KANSL3, KAT14, KAT2A, KAT2B, KAT5, KAT6A, KAT6B, KAT7, KAT8, KDM6A, KLHL20, KMT2A, KMT2C, KMT2D, KMT2E, LAS1L, LEO1, LIN52, LMNA,
LRCH4, LSG1, LSM10, LUC7L2, LUC7L3, MAGEA2, MAGEA2B, MAGOH, MAML1, MAML2, MAML3, MAP3K7, MAPK7, MAX, MBD1, MBD2, MBD3, MBIP, MCRS1, MEAF6, MECOM, MED1, MED10, MED11, MED12,
MED12L, MED13, MED13L, MED14, MED15, MED16, MED17, MED18, MED19, MED20, MED21, MED22, MED24, MED26, MED27, MED28, MED29, MED30, MED31, MED4, MED6, MED7, MED8, MED9, MEF2C,
MEN1, MEOX2, METTL3, MGA, MIDEAS, MKNK2, MLIP, MLL4, MLLT1, MLLT3, MMS19, MNAT1, MORC3, MORF4L1, MORF4L2, MRE11, MRGBP, MSANTD1, MSL1, MSL2, MSL3, MTA2, MTDH, MTF2, MTOR,
MYO6, N4BP1, NACC1, NACC2, NBN, NCOA6, NCOR2, NEK6, NELFA, NELFB, NELFCD, NELFE, NFE2, NHP2, NOC3L, NOLC1, NONO, NOP10, NOP58, NPAT, NR2C1, NRIP1, NSMCE2, NSRP1, NUDT21,
NUFIP1, NUGGC, NXF1, NXF2, NXF2B, NXF3, NXT1, OGG1, OGT, OIP5, ORC3, PABPN1, PAF1, PAGR1, PARK7, PASD1, PATL1, PAXIP1, PCF11, PCGF2, PDX1, PELP1, PEX2, PHAX, PHF12,
PHF20, PHF21A, PHF5A, PIAS1, PIAS2, PIAS3, PIAS4, PIN1, PIP5K1A, PLCB1, PLRG1, PML, PNISR, PNN, POLDIP3, POLE3, POLE4, POLR1C, POLR1D, POLR2A, POLR2B, POLR2C, POLR2D, POLR2E, POLR2F,
POLR2G, POLR2H, POLR2I, POLR2J, POLR2J2, POLR2J3, POLR2K, POLR2L, POLR2M, POLR3A, POLR3B, POLR3C, POLR3D, POLR3E, POLR3F, POLR3G, POLR3GL, POLR3H, POLR3K, POU4F2, PPARGC1A, PPARGC1B, PPIG, PPIH, PPP1CA,
PPP1CB, PPP1CC, PPP1R8, PQBP1, PRDM4, PRKACA, PRMT5, PRPF18, PRPF19, PRPF3, PRPF31, PRPF4, PRPF40A, PRPF40B, PRPF6, PRPF8, PSKH1, PSPC1, PTEN, PYHIN1, RAD51, RB1, RBBP4, RBBP5, RBBP7,
RBM11, RBM14, RBM14-RBM4, RBM15, RBM25, RBM27, RBM39, RBM4, RBM8A, RCHY1, RDM1, RECQL5, RERE, RFWD3, RGS14, RING1, RNF2, RNF34, RNF4, RNF6, RNPS1, RPA1, RPA2, RPAIN, RPAP2,
RPRD1A, RPRD1B, RPRD2, RREB1, RRP8, RSRC1, RTF1, RUVBL1, RUVBL2, SALL2, SAP130, SAP18, SAP30, SAP30L, SARNP, SART1, SART3, SATB1, SATB2, SCNM1, SENP2, SENP3, SETD1A, SETD1B, SF3A2,
SF3A3, SF3B1, SFPQ, SGF29, SIN3A, SIN3B, SINHCAF, SIRAL1, SIRT1, SIRT2, SKI, SKIC8, SKIL, SLU7, SMARCA5, SMC5, SMC6, SMN1, SMN2, SMNDC1, SNRNP70, SNRPC, SON, SP100, SP140,
SP3, SPOP, SPRTN, SPTBN4, SQSTM1, SRP54, SRRM1, SRRM2, SRSF1, SRSF10, SRSF2, SRSF3, SRSF4, SRSF5, SRSF6, SRY, SS18L1, SSU72, STK38, STRA13, SUDS3, SUMO1, SUMO2, SUMO3, SUPT16H,
SUPT20H, SUPT3H, SUPT4H1, SUPT5H, SUPT6H, SUPT7L, SUV39H1, SUZ12, TADA1, TADA2A, TADA2B, TADA3, TAF1, TAF10, TAF11, TAF12, TAF13, TAF1L, TAF2, TAF3, TAF4, TAF4B, TAF5, TAF5L, TAF6,
TAF6L, TAF7, TAF7L, TAF8, TAF9, TAF9B, TBL1Y, TBP, TBPL1, TBX15, TCEA1, TCEA2, TCF7L2, TCIM, TDG, TDP2, TENM1, TENM2, TERT, TEX10, TFIP11, TGS1, THAP1, THAP7, THOC1,
THOC2, THOC3, THOC6, THOC7, THRAP3, TIMM50, TNRC18, TOE1, TOLLIP, TOP3A, TOPBP1, TOPORS, TP53, TP53INP1, TP53INP2, TRERF1, TRIM16, TRIM22, TRIM27, TRIM69, TRIM8, TRRAP, TTF2, TUT1, U2AF1,
U2AF1L4, U2AF2, UBE2I, UBN1, UBOX5, URI1, USP22, USP34, USP51, USP7, USPL1, VIRMA, WAC, WBP11, WBP4, WDFY3, WDR33, WDR5, WDR75, WDR82, WRAP53, WT1, WTAP, XPO1, YEATS2,
YEATS4, YLPM1, YTHDC1, ZBTB1, ZBTB16, ZC3H13, ZC3H14, ZC3H3, ZC3H8, ZCCHC12, ZFHX3, ZMIZ1, ZMYM2, ZNF217, ZNF335, ZNF451, ZNF473, ZNF496, ZNF541, ZNF638, ZNF768, ZNF830, ZPR1, ZZZ3
